# negative regulation of glycogen (starch) synthase activity (GO:2000466)

Organism: Danio rerio
Source: FishEnrichr library GO Biological Process GeneRIF
Set type: genes linked to the term through PubMed papers that mention both

Genes (9):
- ptena (phosphatase and tensin homolog A)
- ctnnb1 (catenin beta 1)
- ccr7 (C-C motif chemokine receptor 7)
- apc (APC regulator of WNT signaling pathway)
- wnt8a (wingless-type MMTV integration site family, member 8a)
- hs2st1a (heparan sulfate 2-O-sulfotransferase 1a)
- gsk3ba (glycogen synthase kinase 3 beta, genome duplicate a)
- dre-mir-19b (microRNA 19b)
- mtor (mechanistic target of rapamycin kinase)
